# erythrokeratodermia variabilis

Organism: Homo sapiens
Source: DISEASES (Jensen lab), knowledge channel; confidence from 1 to 5

A skin disease that is characterized by areas of sharply demarcated, brown hyperkeratosis and has material basis in mutations in genes encoding for connexin channels proteins in the epidermis.

Genes annotated directly: confidence 5, MedlinePlus (4):
- GJA1 (gap junction protein alpha 1)
- GJB3 (gap junction protein beta 3)
- GJB4 (gap junction protein beta 4)
- KRT83 (keratin 83)

Identifier: DOID:0050467
Synonyms: EKV; EKVP; erythro et keratodermia variabilis; erythrokeratodermia figurata variabilis; erythrokeratodermia variabilis et progressiva; Mendes De Costa syndrome
Parent terms: is a monogenic disease; is a keratosis; is a Erythema; is a Genetic Skin Diseases
